positive regulation of phagocytosis, engulfment
Dictyostelium discoideum, Gene Ontology annotations

Any process that activates or increases the frequency, rate or extent of the internalization of bacteria, immune complexes and other particulate matter or of an apoptotic cell by phagocytosis.

Identifier: GO:0060100
Parent terms: is a positive regulation of phagocytosis; is a regulation of phagocytosis, engulfment; is a positive regulation of membrane invagination
Regulates: positively regulates phagocytosis, engulfment
Aspect: biological process
Evidence codes: IMP mutant phenotype

Genes annotated directly (2):
- ndrA (NDR family protein kinase): involved in, IMP PMID:21134080
- rasB (Ras GTPase): acts upstream of or within, IMP PMID:27821733
